Organism: Macaca mulatta
Source: Gene Ontology annotations
Aspect: biological process
Evidence codes: IEA electronic annotation; ISS sequence or structural similarity

Genes annotated directly (1):
- UTS2 (urotensin 2): involved in, ISS

Genes annotated directly: involved in, IEA (20):
- ADAMTS1 (ADAM metallopeptidase with thrombospondin type 1 motif 1)
- MFN2 (mitofusin 2)
- NR4A3 (nuclear receptor subfamily 4 group A member 3)
- HTR1B (5-hydroxytryptamine receptor 1B)
- BMPR1A (bone morphogenetic protein receptor type 1A)
- MEF2D (myocyte enhancer factor 2D)
- IGF1 (insulin like growth factor 1)
- PDGFB (platelet derived growth factor subunit B)
- FOXJ2 (forkhead box J2)
- LDLRAP1 (low density lipoprotein receptor adaptor protein 1)
- MMP9 (matrix metallopeptidase 9)
- DNMT1 (DNA methyltransferase 1)
- RGCC (regulator of cell cycle)
- TNF (tumor necrosis factor)
- JUN (Jun proto-oncogene, AP-1 transcription factor subunit)
- FGF9 (fibroblast growth factor 9)
- P2RY6 (pyrimidinergic receptor P2Y6)
- IGFBP5 (insulin like growth factor binding protein 5)
- ERN1 (endoplasmic reticulum to nucleus signaling 1)
- MMP2 (matrix metallopeptidase 2)

GO term: positive regulation of vascular associated smooth muscle cell proliferation
Any process that activates or increases the frequency, rate or extent of vascular smooth muscle cell proliferation.
Identifier: GO:1904707
Synonyms: positive regulation of vascular smooth muscle cell proliferation; positive regulation of VSMC proliferation; up regulation of vascular smooth muscle cell proliferation; up regulation of VSMC proliferation; up-regulation of vascular smooth muscle cell proliferation; up-regulation of VSMC proliferation
Parent terms: is a positive regulation of smooth muscle cell proliferation; is a regulation of vascular associated smooth muscle cell proliferation
Regulates: positively regulates vascular associated smooth muscle cell proliferation
